microRNA set: GO2000379 positive regulation of reactive oxygen species metabolic process
Species: Rattus norvegicus
Database: miEAA, miRWalk GO mature

microRNAs (9):
rno-miR-208a-3p rno-miR-24-3p rno-miR-25-3p rno-miR-30a-5p rno-miR-30b-5p rno-miR-30c-5p rno-miR-30d-5p rno-miR-30e-5p rno-miR-92b-3p
